# neutropenia

Organism: Caenorhabditis elegans
Source: Alliance of Genome Resources disease annotations
Evidence codes: IEA electronic annotation

A decrease in the number of NEUTROPHILS found in the blood.

Associated genes (102):
- xpd-1 (General transcription and DNA repair factor IIH helicase subunit XPD): implicated via orthology, IEA based on ERCC2 (Hsa)
- cyp-35A3 (CYtochrome P450 family): implicated via orthology, IEA based on CYP2C8 (Hsa)
- Y32F6B.1 (Solute carrier organic anion transporter family member): implicated via orthology, IEA based on SLCO1B3 (Hsa)
- cyp-13A8 (Putative cytochrome P450 CYP13A8): implicated via orthology, IEA based on CYP3A5 (Hsa)
- ugt-52 (glucuronosyltransferase): implicated via orthology, IEA based on UGT1A1 (Hsa)
- sta-1 (Signal transducer and activator of transcription 1): implicated via orthology, IEA based on Stat3 (Rno); IEA based on STAT2 (Hsa)
- cyp-13A6 (Putative cytochrome P450 CYP13A6): implicated via orthology, IEA based on CYP3A5 (Hsa)
- F56A4.3 (GST N-terminal domain-containing protein): implicated via orthology, IEA based on GSTP1 (Hsa)
- gst-1 (Glutathione S-transferase P): implicated via orthology, IEA based on GSTP1 (Hsa)
- cyp-33C3 (CYtochrome P450 family): implicated via orthology, IEA based on CYP2C8 (Hsa)
- ercc-1 (ERCC1-like central domain-containing protein): implicated via orthology, IEA based on ERCC1 (Hsa)
- pgp-14 (P-glycoprotein 14): implicated via orthology, IEA based on ABCB1 (Hsa)
- cyp-13A4 (Putative cytochrome P450 CYP13A4): implicated via orthology, IEA based on CYP3A5 (Hsa)
- gst-10 (Glutathione S-transferase P 10;glutathione transferase): implicated via orthology, IEA based on GSTP1 (Hsa)
- cyp-34A5 (CYtochrome P450 family): implicated via orthology, IEA based on CYP2C8 (Hsa)
- cyp-35A1 (CYtochrome P450 family): implicated via orthology, IEA based on CYP2C8 (Hsa)
- pgp-6 (P-GlycoProtein related): implicated via orthology, IEA based on ABCB1 (Hsa)
- ugt-42 (glucuronosyltransferase): implicated via orthology, IEA based on UGT1A1 (Hsa)
- acn-1 (Inactive angiotensin-converting enzyme-related protein): implicated via orthology, IEA based on ACE (Hsa)
- pgp-4 (P-GlycoProtein related): implicated via orthology, IEA based on ABCB1 (Hsa)
- cyp-35D1 (putative cytochrome P450 cyp-35D1): implicated via orthology, IEA based on CYP2C8 (Hsa)
- pag-3 (Zinc finger protein GFI1 homolog pag-3): implicated via orthology, IEA based on GFI1 (Hsa)
- aipl-1 (Anaphase-promoting complex subunit 4-like WD40 domain-containing protein): implicated via orthology, IEA based on WDR1 (Hsa)
- ugt-41 (glucuronosyltransferase): implicated via orthology, IEA based on UGT1A1 (Hsa)
- mrp-1 (ABC-type glutathione-S-conjugate transporter): implicated via orthology, IEA based on ABCC2 (Hsa)
- csb-1 (DNA repair and recombination protein RAD54-like): implicated via orthology, IEA based on ERCC6 (Hsa)
- ugt-39 (glucuronosyltransferase): implicated via orthology, IEA based on UGT1A1 (Hsa)
- ugt-37 (glucuronosyltransferase): implicated via orthology, IEA based on UGT1A1 (Hsa)
- cyp-35B1 (CYtochrome P450 family): implicated via orthology, IEA based on CYP2C8 (Hsa)
- cyp-34A10 (CYtochrome P450 family): implicated via orthology, IEA based on CYP2C8 (Hsa)
- mrp-7 (Multidrug resistance protein mrp-7): implicated via orthology, IEA based on ABCC2 (Hsa)
- F53H4.6 (DNA repair and recombination protein RAD54-like): implicated via orthology, IEA based on ERCC6 (Hsa)
- cyp-33A1 (CYtochrome P450 family): implicated via orthology, IEA based on CYP2C8 (Hsa)
- cyp-33C8 (CYtochrome P450 family): implicated via orthology, IEA based on CYP2C8 (Hsa)
- cyp-33C9 (CYtochrome P450 family): implicated via orthology, IEA based on CYP2C8 (Hsa)
- apb-3 (AP-3 complex subunit beta): implicated via orthology, IEA based on AP3B1 (Hsa)
- cyp-23A1 (CYtochrome P450 family): implicated via orthology, IEA based on CYP2C8 (Hsa)
- gst-25 (Glutathione S-transferase): implicated via orthology, IEA based on GSTP1 (Hsa)
- pold-1 (DNA polymerase delta catalytic subunit): implicated via orthology, IEA based on POLD1 (Hsa)
- ugt-61 (UDP-glucuronosyltransferase): implicated via orthology, IEA based on UGT1A1 (Hsa)
- mrp-2 (ABC-type glutathione-S-conjugate transporter): implicated via orthology, IEA based on ABCC2 (Hsa)
- gst-23 (Glutathione S-transferase): implicated via orthology, IEA based on GSTP1 (Hsa)
- F21G4.1 (Solute carrier organic anion transporter family member): implicated via orthology, IEA based on SLCO1B3 (Hsa)
- cyp-34A2 (CYtochrome P450 family): implicated via orthology, IEA based on CYP2C8 (Hsa)
- gst-41 (glutathione transferase): implicated via orthology, IEA based on GSTP1 (Hsa)
- pgp-8 (P-GlycoProtein related): implicated via orthology, IEA based on ABCB1 (Hsa)
- cyp-36A1 (putative cytochrome P450 CYP36A1): implicated via orthology, IEA based on CYP2C8 (Hsa)
- ugt-40 (glucuronosyltransferase): implicated via orthology, IEA based on UGT1A1 (Hsa)
- cyp-13A3 (Putative cytochrome P450 CYP13A3): implicated via orthology, IEA based on CYP3A5 (Hsa)
- cyp-33C7 (CYtochrome P450 family): implicated via orthology, IEA based on CYP2C8 (Hsa)
- cyp-33B1 (CYtochrome P450 family): implicated via orthology, IEA based on CYP2C8 (Hsa)
- cyp-33C5 (CYtochrome P450 family): implicated via orthology, IEA based on CYP2C8 (Hsa)
- cyp-33E1 (CYtochrome P450 family): implicated via orthology, IEA based on CYP2C8 (Hsa)
- cyp-34A7 (CYtochrome P450 family): implicated via orthology, IEA based on CYP2C8 (Hsa)
- unc-78 (Actin-interacting protein 1): implicated via orthology, IEA based on WDR1 (Hsa)
- trt-1 (Telomerase reverse transcriptase): implicated via orthology, IEA based on TERT (Hsa)
- cyp-33C2 (CYtochrome P450 family): implicated via orthology, IEA based on CYP2C8 (Hsa)
- cyp-35A4 (CYtochrome P450 family): implicated via orthology, IEA based on CYP2C8 (Hsa)
- cyp-25A4 (Cytochrome P450): implicated via orthology, IEA based on CYP3A5 (Hsa)
- F56A4.4 (GST N-terminal domain-containing protein): implicated via orthology, IEA based on GSTP1 (Hsa)
- F21D5.7 (Signal recognition particle 54 kDa protein): implicated via orthology, IEA based on srp54 (Dre)
- pgp-2 (ABC-type xenobiotic transporter): implicated via orthology, IEA based on ABCB1 (Hsa)
- Y45G12C.3 (GST N-terminal domain-containing protein): implicated via orthology, IEA based on GSTP1 (Hsa)
- cyp-33C6 (CYtochrome P450 family): implicated via orthology, IEA based on CYP2C8 (Hsa)
- cyp-13A5 (Putative cytochrome P450 CYP13A5): implicated via orthology, IEA based on CYP3A5 (Hsa)
- cyp-33C11 (CYtochrome P450 family): implicated via orthology, IEA based on CYP2C8 (Hsa)
- cyp-33C4 (CYtochrome P450 family): implicated via orthology, IEA based on CYP2C8 (Hsa)
- sod-3 (Superoxide dismutase): implicated via orthology, IEA based on SOD2 (Hsa)
- cyp-13B1 (Putative cytochrome P450 cyp-13B1): implicated via orthology, IEA based on CYP3A5 (Hsa)
- cyp-13A7 (Putative cytochrome P450 CYP13A7): implicated via orthology, IEA based on CYP3A5 (Hsa)
- cyp-34A1 (CYtochrome P450 family): implicated via orthology, IEA based on CYP2C8 (Hsa)
- ugt-62 (UDP-glucuronosyltransferase): implicated via orthology, IEA based on UGT1A1 (Hsa)
- cyp-33D1 (CYtochrome P450 family): implicated via orthology, IEA based on CYP2C8 (Hsa)
- cyp-33D3 (CYtochrome P450 family): implicated via orthology, IEA based on CYP2C8 (Hsa)
- pgp-1 (Multidrug resistance protein pgp-1): implicated via orthology, IEA based on ABCB1 (Hsa)
- cyp-34A6 (CYtochrome P450 family): implicated via orthology, IEA based on CYP2C8 (Hsa)
- cyp-13B2 (Cytochrome P450): implicated via orthology, IEA based on CYP3A5 (Hsa)
- cyp-13A1 (Putative cytochrome P450 CYP13A1): implicated via orthology, IEA based on CYP3A5 (Hsa)
- cyp-33C1 (CYtochrome P450 family): implicated via orthology, IEA based on CYP2C8 (Hsa)
- cyp-35B3 (CYtochrome P450 family): implicated via orthology, IEA based on CYP2C8 (Hsa)
- cyp-35A5 (CYtochrome P450 family): implicated via orthology, IEA based on CYP2C8 (Hsa)
- cyp-13A11 (Cytochrome P450): implicated via orthology, IEA based on CYP3A5 (Hsa)
- pgp-7 (P-GlycoProtein related): implicated via orthology, IEA based on ABCB1 (Hsa)
- hap-1 (Inosine triphosphate pyrophosphatase): implicated via orthology, IEA based on ITPA (Hsa)
- pgp-12 (P-GlycoProtein related): implicated via orthology, IEA based on ABCB1 (Hsa)
- sod-2 (Superoxide dismutase): implicated via orthology, IEA based on SOD2 (Hsa)
- cyp-25A3 (Cytochrome P450): implicated via orthology, IEA based on CYP3A5 (Hsa)
- cyp-13A10 (Putative cytochrome P450 CYP13A10): implicated via orthology, IEA based on CYP3A5 (Hsa)
- cyp-13A2 (Putative cytochrome P450 CYP13A2): implicated via orthology, IEA based on CYP3A5 (Hsa)
- pgp-5 (P-GlycoProtein related): implicated via orthology, IEA based on ABCB1 (Hsa)
- cyp-13A12 (Cytochrome P450): implicated via orthology, IEA based on CYP3A5 (Hsa)
- pgp-3 (Multidrug resistance protein pgp-3): implicated via orthology, IEA based on ABCB1 (Hsa)
- cyp-35A2 (CYtochrome P450 family): implicated via orthology, IEA based on CYP2C8 (Hsa)
- cyp-33E2 (CYtochrome P450 family): implicated via orthology, IEA based on CYP2C8 (Hsa)
- cyp-34A9 (CYtochrome P450 family): implicated via orthology, IEA based on CYP2C8 (Hsa)
- cyp-35B2 (CYtochrome P450 family): implicated via orthology, IEA based on CYP2C8 (Hsa)
- pgp-9 (P-GlycoProtein related): implicated via orthology, IEA based on ABCB1 (Hsa)
- cyp-33C12 (CYtochrome P450 family): implicated via orthology, IEA based on CYP2C8 (Hsa)
- dpyd-1 (Dihydropyrimidine dehydrogenase): implicated via orthology, IEA based on DPYD (Hsa)
- dach-1 (CYtochrome P450 family): implicated via orthology, IEA based on CYP2C8 (Hsa)
- cyp-34A8 (CYtochrome P450 family): implicated via orthology, IEA based on CYP2C8 (Hsa)
- cyp-35C1 (CYtochrome P450 family): implicated via orthology, IEA based on CYP2C8 (Hsa)

Further genes annotated to more specific terms (6):
copz-1, elt-1, K05C4.2, sec-61.A, srpa-68, vps-45

Identifier: DOID:1227
Synonyms: DECREASED TOTAL NEUTROPHIL COUNT; neutropenias
Parent terms: is a agranulocytosis
Child terms with annotated genes: severe congenital neutropenia (7); X-linked dyserythropoietic anemia (1)
